Organism: Homo sapiens
Source: Enrichr
Each entry lists genes read from a pathway figure of a published paper.

IRS1, MYC, NF1, PTEN, TSC2, TSC1, PHLDA3, EGFR (PMC4890468 F2)
CRP, PIGS, CD34, ICAM1, CD44 (PMC4890621 F2)
AR, FOXA1, ERG, MET, SOX9 (PMC4890635 F3)
MAX, MEF2C, FAS, FLNA, TNF, TRAF2, NLK, PGF (PMC3691184 F5)
TAL1, ENO1B, ENO1, ENO2, FBP1, PCK1 (PMC4891110 F8)
IRS1, CCND1, RPS6, PTEN, TSC2, TSC1, PDK1 (PMC4891224 F1)
CDK6, CDK4, TSC2, TSC1, MTOR (PMC4891268 F2)
PINK1, LRRK2, PTEN, MTOR, SNCA (PMC4891345 F1)
SMAD2, SMAD4, SMAD7, TGFBR1, TGFBR2, FOXP3 (PMC4892757 F1g)
LTV1, CASP3, PNO1, RIOK3, RIOK2, NOB1 (PMC4894443 F4)
INPP4B, IRS1, MYC, PTEN, PDK1, SGK3, MDM2 (PMC4896088 F1)
CRKL, IK, TP53, GRB2, GATA2, RAF1, MDM2, JAK2 (PMC4896164 F2)
GALT, XK, GALE, RPE, PGM2, GALK2 (PMC5536142 F4)
SHH, SMO, MYC, SUFU, GLI1 (PMC5343808 F1)
RHEB, NF1, TSC2, TSC1, MTOR (PMC4898659 F3)
FABP3, UBC, MMP1, CPT2, ILK, LPL, UCP1, MMP1A (PMC4898689 F8)
STAT1, STAT2, STAT3, IRF3, TLR9, IRF9, IRF7, TLR7 (PMC4899229 F1)
MTHFD2, MTHFD2L, SHMT2, SHMT1, MTHFD1, TYMS, DHFR (PMC4899284 F1)
DAXX, CDK6, DIABLO, CDK4, E2F1, ID2, E2F4, BMF (PMC4899619 F3)
ADH4, ADH5, GPD1, BDH1, GPD2 (PMC4899745 F1)
RHEB, RPS6, TSC2, ULK1, TSC1 (PMC4900151 F1)
PROP1, CYLD, CD4, MYC, TAB2, TAB1 (PMC4900191 F2)
PRPS2, GSR, GSS, NOX4, URAD, XDH, NOS2 (PMC4900217 F2)
TIGAR, TALDO1, F2, FBP1, FBP2, TKT (PMC7563728 F1)
ATG3, ATG10, ATG7, ATG13, ATG12 (PMC8064375 F4)
SMAD3, TGIF1, SMAD2, STAT3, INSM1, HBEGF, ASCL1 (PMC4900950 F3)
SMAD2, PDGFRA, SHH, APC, SMAD4, SMO, SUFU (PMC4901515 F1)
EGLN1, MAP2K2, LDHA, PFKL, MKNK1, CUL2, RBX1-PS, RBX1 (PMC7322824 F1)
LATS2, LATS1, YTHDF3, USP9X, TAFAZZIN, AMOT (PMC7507458 F4)
RHEB, PTEN, TSC2, TSC1, RICTOR, PDK1, MTOR (PMC4904898 F2)
RHOA, RHEB, BAD, GAB2, GAB1, BTK, TSC2 (PMC4905058 F2)
SRC, WNT3A, STAT3, LRP6, LRP5, FYN (PMC6829497 F1)
TGFB1, GRK2, SMAD5, SMAD4, SMAD1 (PMC4905215 F1)
PRMT5, E2F1, MYC, CDK2, ATM, PRMT1, E2F7, SKP2 (PMC4905241 F1)
ATG3, ATG10, ATG4B, ATG7, ATG5, ATG12 (PMC3865984 F1)
ATG3, ATG10, ATG7, ATG14, ATG5, ATG13, ATG12 (PMC4905302 F1)
CD300A, SYK, CD300LB, CD300LF, GAS6 (PMC4905414 F1)
SMAD3, SMAD2, EGF, APC, SMAD4 (PMC4905428 F1)
BAD, CDK2, BAX, PIR, TGFA, BRCA2, MTOR (PMC4905454 F1)
NOTCH2, BAX, TGFA, NANOG, MTOR, CD44 (PMC4905454 F3)

Collection: PFOCR Pathways 2023
